LMO2 (Homo sapiens): relations recorded in curated interaction databases

LMO2 interacts with ABHD8 (IntAct/BioGRID) [PMID 28514442, 33961781]; ABI2 (IntAct/BioGRID) [PMID 25416956, 29892012, 32296183]; ADAMTSL4 (IntAct/BioGRID) [PMID 25416956, 32296183]; AFDN (IntAct/BioGRID/HPRD) [PMID 12067721]; AGTRAP (IntAct/BioGRID) [PMID 25416956]; AHNAK2 (IntAct/BioGRID) [PMID 28514442, 33961781]; AIMP2 (IntAct/BioGRID) [PMID 25416956, 32296183]; AIRIM (IntAct/BioGRID) [PMID 32296183]; ALDH6A1 (BioGRID) [PMID 21988832]; ANGEL1 (BioGRID) [PMID 33961781]; APBB1 (IntAct/BioGRID) [PMID 28514442]; ARHGEF5 (IntAct/BioGRID) [PMID 32296183]; ARID5A (IntAct/BioGRID) [PMID 32296183]; ARMC5 (IntAct/BioGRID) [PMID 28514442, 33961781]; ARNT2 (IntAct/BioGRID) [PMID 32296183]; ATOSB (IntAct/BioGRID) [PMID 32296183]; AXIN1 (IntAct/BioGRID) [PMID 21988832]; BANP (IntAct/BioGRID) [PMID 25416956]; BCAS2 (IntAct/BioGRID) [PMID 32296183]; BEX2 (BioGRID/HPRD) [PMID 16314316]; BLZF1 (IntAct/BioGRID) [PMID 25416956]; BRME1 (IntAct) [PMID 21516116]; BYSL (IntAct/BioGRID) [PMID 32296183]; C1orf94 (IntAct/BioGRID) [PMID 25416956]; CALCOCO2 (IntAct/BioGRID) [PMID 25416956].
LMO2 interacts with CBY2 (IntAct/BioGRID) [PMID 25416956]; CCDC33 (BioGRID) [PMID 25416956, 32296183]; CCZ1 (BioGRID) [PMID 28514442, 33961781]; CCZ1B (IntAct/BioGRID) [PMID 28514442, 33961781]; CDC25A (IntAct/BioGRID) [PMID 21988832]; CDC25C (BioGRID) [PMID 28094252]; CDC5L (BioGRID) [PMID 21988832]; CDX4 (IntAct/BioGRID) [PMID 25416956]; CHEK2 (BioGRID) [PMID 28094252]; CLHC1 (IntAct/BioGRID) [PMID 25416956]; CMTM5 (IntAct/BioGRID) [PMID 25416956]; CORO1A (BioGRID) [PMID 21988832]; CORO1C (BioGRID) [PMID 21988832]; CPS1 (IntAct/BioGRID) [PMID 28514442, 33961781]; CSTF1 (IntAct/BioGRID) [PMID 28514442]; DAZAP2 (IntAct/BioGRID/HPRD) [PMID 16189514]; DBF4B (IntAct/BioGRID) [PMID 25416956]; DDIT3 (IntAct/BioGRID) [PMID 25416956]; DHRS4 (IntAct/BioGRID) [PMID 28514442, 33961781]; DMRT3 (IntAct/BioGRID) [PMID 32296183]; DRAP1 (IntAct/BioGRID) [PMID 21516116, 25416956, 32296183]; DSCAM (IntAct) [PMID 35914814]; DYDC1 (IntAct/BioGRID) [PMID 32296183]; EFHC1 (IntAct/BioGRID) [PMID 32296183]; EFHC2 (IntAct/BioGRID) [PMID 32296183].
LMO2 interacts with EHMT2 (IntAct/BioGRID/HPRD) [PMID 16189514]; EIF3B (BioGRID) [PMID 32296183]; EIF4EBP1 (IntAct/BioGRID) [PMID 32296183]; ELF2 (HPRD) [PMID 9001422]; ENKD1 (IntAct/BioGRID) [PMID 32296183]; ERBIN (BioGRID) [PMID 21988832]; ERG (IntAct) [PMID 20676125]; FAAP20 (IntAct/BioGRID) [PMID 32296183]; FAM228A (IntAct/BioGRID) [PMID 32296183]; FAM90A1 (IntAct/BioGRID) [PMID 32296183]; FHL3 (IntAct/BioGRID) [PMID 25416956]; FHL5 (IntAct/BioGRID) [PMID 32296183]; GAS8 (IntAct/BioGRID) [PMID 32296183]; GATA1 (BioGRID/HPRD) [PMID 7568177, 9209374, 9214632]; GATA2 (BioGRID/HPRD) [PMID 7568177]; GATA3 (BioGRID/HPRD) [PMID 9819382]; GFAP (IntAct/BioGRID) [PMID 25416956]; GMEB2 (IntAct/BioGRID) [PMID 32296183]; GOLGA2 (IntAct/BioGRID) [PMID 25416956]; GORAB (IntAct/BioGRID) [PMID 28514442, 33961781]; GPN1 (IntAct/BioGRID) [PMID 28514442, 33961781]; GPN3 (IntAct/BioGRID) [PMID 28514442, 33961781]; GRB2 (IntAct/BioGRID) [PMID 25416956]; HDAC5 (IntAct/BioGRID) [PMID 32296183]; HNRNPC (IntAct/BioGRID) [PMID 25416956].
LMO2 interacts with HNRNPM (IntAct/BioGRID) [PMID 21516116, 21988832, 25416956, 32296183]; HOOK1 (IntAct/BioGRID) [PMID 25416956, 32296183]; ICA1L (IntAct/BioGRID) [PMID 32296183]; IFT43 (IntAct/BioGRID) [PMID 25416956, 32296183]; IHO1 (IntAct/BioGRID) [PMID 25416956, 32296183]; IKZF1 (IntAct/BioGRID) [PMID 32296183]; IKZF3 (IntAct/BioGRID) [PMID 25416956, 32296183]; INCA1 (IntAct/BioGRID) [PMID 32296183]; IRF2BP2 (IntAct/BioGRID) [PMID 28514442, 33961781]; ISL1 (BioGRID/HPRD) [PMID 9452425]; ISL2 (IntAct/BioGRID) [PMID 28514442, 33961781]; ISY1 (IntAct/BioGRID) [PMID 32296183]; KANK2 (IntAct/BioGRID) [PMID 25416956, 32296183]; KAT14 (IntAct/BioGRID) [PMID 28514442, 33961781]; KAZN (IntAct/BioGRID) [PMID 32296183]; KBTBD6 (IntAct/BioGRID) [PMID 28514442, 33961781]; KBTBD7 (IntAct/BioGRID) [PMID 28514442, 33961781]; KCTD10 (IntAct/BioGRID) [PMID 28514442, 33961781]; KDM5A (BioGRID/HPRD) [PMID 9129143]; KDM5B (BioGRID) [PMID 17973255]; KIF2A (IntAct/BioGRID) [PMID 32296183]; KIF3B (BioGRID) [PMID 21988832]; KIFC3 (IntAct) [PMID 30886144]; KLHL23 (IntAct/BioGRID) [PMID 28514442]; KPRP (IntAct/BioGRID) [PMID 32296183].
LMO2 interacts with KRT15 (IntAct/BioGRID) [PMID 25416956]; KRT34 (IntAct/BioGRID) [PMID 32296183]; KRT40 (IntAct/BioGRID) [PMID 25416956]; KRT75 (IntAct/BioGRID) [PMID 32296183]; KRT80 (IntAct/BioGRID) [PMID 32296183]; KRTAP10-7 (IntAct/BioGRID) [PMID 25416956]; LDB1 (IntAct/BioGRID/HPRD) [PMID 9209374, 9214632, 9391090, 12727888, 16314316, 17437998 and 5 more]; LDB2 (IntAct/BioGRID) [PMID 32296183]; LDOC1 (IntAct/BioGRID) [PMID 32296183]; LIMD1 (IntAct/BioGRID) [PMID 28514442, 33961781]; LMO4 (IntAct/BioGRID) [PMID 32296183]; LMOD3 (IntAct/BioGRID) [PMID 32296183]; LMX1B (BioGRID) [PMID 33961781]; LYL1 (BioGRID/HPRD) [PMID 7957052]; LZTS1 (IntAct/BioGRID) [PMID 32296183]; LZTS2 (IntAct/BioGRID) [PMID 25416956]; MAGEA8 (IntAct/BioGRID) [PMID 25416956]; MAPRE1 (IntAct/BioGRID) [PMID 25416956, 32296183]; MAPRE2 (IntAct/BioGRID/HPRD) [PMID 16189514, 25416956, 28514442, 31515488, 32296183, 33961781]; MAPRE3 (IntAct/BioGRID/HPRD) [PMID 16189514, 21516116, 25416956, 32296183]; MBIP (IntAct/BioGRID) [PMID 25416956, 28514442, 33961781]; MED14 (IntAct/BioGRID) [PMID 28514442, 33961781]; MED17 (IntAct/BioGRID) [PMID 28514442, 33961781]; MED20 (IntAct/BioGRID) [PMID 28514442, 33961781]; MED24 (IntAct/BioGRID) [PMID 28514442, 33961781].
LMO2 interacts with MED8 (BioGRID) [PMID 33961781]; MEX3C (IntAct/BioGRID) [PMID 28514442, 33961781]; MEX3D (IntAct/BioGRID) [PMID 28514442, 33961781]; MISP (IntAct/BioGRID) [PMID 32296183]; MN1 (IntAct/BioGRID) [PMID 28514442, 33961781]; MRFAP1L1 (IntAct/BioGRID) [PMID 25416956]; MSH3 (IntAct/BioGRID) [PMID 28514442, 33961781]; MSN (IntAct/BioGRID) [PMID 32296183]; MTUS2 (IntAct/BioGRID) [PMID 25416956]; MYOZ3 (IntAct/BioGRID) [PMID 32296183]; N4BP2L2 (IntAct/BioGRID) [PMID 25416956]; NCAPH2 (BioGRID) [PMID 21988832]; NDOR1 (IntAct/BioGRID) [PMID 32296183]; NDUFAB1 (IntAct/BioGRID) [PMID 32296183]; NDUFB7 (IntAct/BioGRID) [PMID 32296183]; NFKBID (IntAct/BioGRID) [PMID 32296183]; NHLH1 (BioGRID/HPRD) [PMID 12878195]; NIF3L1 (IntAct/BioGRID) [PMID 25416956]; NOTCH2NLA (IntAct/BioGRID) [PMID 25416956]; NOXA1 (IntAct/BioGRID) [PMID 32296183]; NSMF (IntAct/BioGRID) [PMID 32296183]; NTAQ1 (IntAct/BioGRID) [PMID 32296183]; NUP62 (IntAct/BioGRID) [PMID 25416956]; NUTM1 (IntAct/BioGRID) [PMID 25416956, 32296183]; PATZ1 (IntAct/BioGRID) [PMID 32296183].
LMO2 interacts with PAX9 (IntAct/BioGRID) [PMID 32296183]; PBX4 (IntAct/BioGRID) [PMID 32296183]; PDE9A (IntAct/BioGRID) [PMID 25416956]; PHC2 (IntAct/BioGRID) [PMID 21516116, 25416956]; POLR2A (IntAct/BioGRID) [PMID 28514442, 33961781]; POLR2B (IntAct/BioGRID) [PMID 28514442, 33961781]; POLR2C (IntAct/BioGRID) [PMID 28514442, 33961781]; POLR2D (IntAct/BioGRID) [PMID 28514442, 33961781]; POLR2E (IntAct/BioGRID) [PMID 28514442, 33961781]; POLR2F (IntAct/BioGRID) [PMID 28514442, 33961781]; POLR2G (IntAct/BioGRID) [PMID 28514442, 32296183, 33961781]; POLR2H (BioGRID) [PMID 33961781]; POLR2I (IntAct/BioGRID) [PMID 28514442, 33961781]; POLR2J (IntAct/BioGRID) [PMID 28514442, 33961781]; POLR2L (IntAct/BioGRID) [PMID 28514442, 33961781]; PRDM6 (IntAct/BioGRID) [PMID 32296183]; PRKG1 (IntAct/BioGRID) [PMID 25416956, 31515488, 32296183]; PSMA1 (IntAct/BioGRID) [PMID 32296183]; RB1 (BioGRID/HPRD) [PMID 10866689]; RBBP8 (BIND/HPRD) [PMID 11751867]; RBCK1 (IntAct/BioGRID) [PMID 28514442, 33961781]; RCN1 (IntAct/BioGRID) [PMID 32296183]; RECQL5 (IntAct/BioGRID) [PMID 28514442, 33961781]; REL (IntAct/BioGRID) [PMID 25416956]; RELA (IntAct/BioGRID) [PMID 21988832].
LMO2 interacts with RINT1 (IntAct/BioGRID) [PMID 25416956, 31515488]; RLIM (IntAct/HPRD) [PMID 10431247, 11882901]; RNF31 (IntAct/BioGRID) [PMID 28514442, 33961781]; ROCK1 (IntAct/BioGRID) [PMID 25416956]; RPAP2 (IntAct/BioGRID) [PMID 28514442, 33961781]; RPRD1A (IntAct/BioGRID) [PMID 28514442, 33961781]; RPRD1B (IntAct/BioGRID) [PMID 28514442, 33961781]; RPRD2 (IntAct/BioGRID) [PMID 28514442, 33961781]; RTL8C (IntAct/BioGRID) [PMID 32296183]; RUSC1 (IntAct/BioGRID) [PMID 32296183]; SAXO1 (IntAct/BioGRID) [PMID 25416956, 31515488, 32296183]; SAXO4 (IntAct/BioGRID) [PMID 32296183]; SGTB (IntAct/BioGRID) [PMID 32296183]; SHARPIN (IntAct/BioGRID) [PMID 28514442, 33961781]; SKP1 (IntAct/BioGRID) [PMID 25416956]; SMAD2 (BIND/HPRD) [PMID 15761153]; SMUG1 (IntAct/BioGRID) [PMID 32296183]; SNAPC5 (IntAct/BioGRID) [PMID 32296183]; SOX5 (IntAct/BioGRID) [PMID 25416956]; SP1 (BioGRID) [PMID 12239153]; SSBP2 (IntAct/BioGRID) [PMID 17437998, 28514442, 33961781]; SSBP3 (IntAct/BioGRID) [PMID 28514442, 33961781]; SSBP4 (IntAct/BioGRID) [PMID 28514442, 33961781]; SSX2IP (IntAct/BioGRID) [PMID 25416956]; STAT1 (IntAct/BioGRID/HPRD) [PMID 16189514, 25416956].
LMO2 interacts with STAT3 (IntAct/BioGRID) [PMID 25416956]; STIP1 (BioGRID) [PMID 21988832]; SUPT6H (IntAct/BioGRID) [PMID 28514442, 33961781]; TAF1 (BioGRID) [PMID 16314316]; TAL1 (IntAct/BioGRID/HPRD) [PMID 7568177, 7957052, 8078932, 9209374, 9214632, 16407974 and 1 more]; TAL2 (IntAct/BioGRID/HPRD) [PMID 7957052, 20211142]; TBX2 (IntAct/BioGRID) [PMID 32296183]; TCF3 (HPRD) [PMID 7568177, 9209374, 9214632, 10866689]; TCP10L (IntAct/BioGRID) [PMID 32296183]; TEKT3 (IntAct/BioGRID) [PMID 32296183]; TFIP11 (IntAct/BioGRID) [PMID 32296183]; TFPT (IntAct/BioGRID) [PMID 25416956]; THAP6 (IntAct/BioGRID) [PMID 32296183]; TLE5 (IntAct/BioGRID) [PMID 25416956, 32296183]; TLX3 (BioGRID) [PMID 21988832]; TRAF2 (IntAct) [PMID 30886144]; TRIB3 (IntAct/BioGRID) [PMID 32296183]; TRIM23 (IntAct/BioGRID) [PMID 25416956]; TRIM33 (IntAct/BioGRID) [PMID 28514442, 33961781]; TRIM54 (IntAct/BioGRID) [PMID 25416956]; TRIM55 (BioGRID) [PMID 31391242]; TRIM63 (BioGRID) [PMID 31391242]; TRIP6 (IntAct/BioGRID) [PMID 25416956]; TSC1 (IntAct/BioGRID) [PMID 32296183]; TSC22D4 (IntAct/BioGRID) [PMID 25416956].
LMO2 interacts with TSEN15 (IntAct/BioGRID) [PMID 32296183]; TSEN54 (IntAct/BioGRID) [PMID 32296183]; TSGA10IP (IntAct/BioGRID) [PMID 32296183]; TSPYL2 (IntAct/BioGRID) [PMID 32296183]; TSSK3 (IntAct/BioGRID) [PMID 32296183]; TUFT1 (IntAct/BioGRID) [PMID 25416956]; UBA6 (BioGRID) [PMID 27569286]; UBASH3B (IntAct/BioGRID) [PMID 32296183]; UBB (BioGRID) [PMID 33961781]; UBE2I (BioGRID) [PMID 25416956]; USH1G (IntAct/BioGRID) [PMID 32296183]; VBP1 (IntAct/BioGRID) [PMID 32296183]; VEZF1 (IntAct/BioGRID) [PMID 32296183]; VMAC (IntAct/BioGRID) [PMID 32296183]; WASF1 (IntAct/BioGRID) [PMID 32296183]; WASHC1 (BioGRID) [PMID 32296183]; YEATS2 (IntAct/BioGRID) [PMID 28514442, 33961781]; YOD1 (IntAct/BioGRID) [PMID 32296183]; YPEL3 (BioGRID) [PMID 32296183]; YWHAE (BioGRID) [PMID 28094252]; ZFP64 (IntAct/BioGRID) [PMID 25416956]; ZMYM1 (IntAct/BioGRID) [PMID 28514442, 33961781]; ZMYM6 (IntAct/BioGRID) [PMID 28514442, 33961781]; ZMYND12 (IntAct/BioGRID) [PMID 32296183]; ZNF185 (IntAct/BioGRID) [PMID 32296183].
LMO2 interacts with ZNF19 (IntAct/BioGRID) [PMID 32296183]; ZNF24 (IntAct/BioGRID) [PMID 25416956, 31515488, 32296183]; ZNF250 (IntAct/BioGRID) [PMID 32296183]; ZNF34 (BioGRID) [PMID 32296183]; ZNF410 (IntAct/BioGRID) [PMID 32296183]; ZNF641 (IntAct/BioGRID) [PMID 32296183]; ZNF655 (IntAct/BioGRID) [PMID 32296183]; ZNF688 (IntAct/BioGRID) [PMID 32296183]; ZNF785 (BioGRID) [PMID 32296183]; ZYX (BioGRID) [PMID 33961781]; ZZZ3 (IntAct/BioGRID) [PMID 28514442, 33961781].
LMO2 is in a complex with BEX2 (CORUM) [PMID 16314316]; LDB1 (CORUM) [PMID 10866689, 16314316]; NHLH2 (CORUM) [PMID 16314316]; RB1 (CORUM) [PMID 10866689]; TAL1 (CORUM) [PMID 10866689]; TCF3 (CORUM) [PMID 10866689].